Organism: Homo sapiens
Source: Harmonizome dataset Pathway Commons Protein-Protein Interactions
Set type: interacting protein
Association: protein-protein associations from low-throughput or high-throughput protein-protein interaction data
Measurement: association by data aggregation

Genes (683):
ABCF1, ABCF3, ACADM, ACTB, ACTL6A, ACTR1A, ACTR2, ADH5, ADNP, AFG2A, AHNAK, AKAP8, ANAPC1, ANAPC2, ANAPC7, ANLN, ANXA11, ANXA7, AP1B1, APEX1, APPL1, ARCN1, ARFIP1, ARGLU1, ARHGEF1,
ARHGEF2, ARID1A, ARID2, ARID4A, ARID4B, ARID5B, ARNT, AURKB, BAZ1A, BBX, BCAS2, BCL11A, BCL11B, BCL6, BCLAF1, BEND3, BID, BRCA1, BRD2, BRD4, BRD7, BRD8, BRMS1, BRMS1L, BTAF1,
BUB1, BUB1B, BUB3, BZW1, CABIN1, CAPG, CAPZA1, CARD10, CCNB1, CCT2, CCT3, CCT4, CCT5, CCT6A, CCT7, CCT8, CDC16, CDC20, CDC23, CDC27, CDC5L, CDC73, CDK13, CDK2AP1, CDK2AP2,
CDK9, CDKN2AIP, CDYL, CHD1L, CHD3, CHD4, CHD8, CHEK1, CHERP, CHRAC1, CKAP5, CLASP1, CLINT1, CLOCK, CNOT1, CNOT10, CNOT12, CNOT3, COPA, COPB1, COPB2, COPG1, COPG2, COPS5, CPSF2,
CPSF3, CPSF7, CSE1L, CSNK2A1, CSNK2B, CSTF3, CTBP1, CTCF, CTNNA1, CTNND1, CUL1, CWC15, DCTN2, DDB1, DDX17, DDX19A, DDX19B, DDX39A, DDX39B, DDX3X, DDX41, DDX42, DDX47, DDX5, DDX6,
DEPDC7, DIAPH1, DIDO1, DMAP1, DNAJA1, DNM1L, DNM2, DNTTIP1, DOCK5, DOCK8, DRG1, DSP, DTYMK, DYNC1H1, DYNC1LI1, DYNC1LI2, ECT2, EDC4, EEF1A1, EFTUD2, EHD1, EHD4, EHMT1, EHMT2, EIF2B4,
EIF2D, EIF2S3, EIF3B, EIF3G, EIF3I, EIF4A1, EIF4A2, EIF4A3, EIF4G2, EIF5B, ELAVL1, ELF2, ELP1, EMSY, ENAH, EPB41L3, EPPK1, EPS8L2, ERAL1, ERCC1, ERCC6L, ESD, ESR1, ESRRA, ETF1,
ETV6, EWSR1, EXOC2, EXOC4, EXOC5, EXOC7, EXOSC10, FAF1, FANCD2, FANCI, FASN, FEN1, FERMT1, FHOD1, FUS, GAPDH, GATAD1, GATAD2A, GATAD2B, GCN1, GEMIN4, GEMIN6, GMPS, GNAS, GNB3,
GOLGB1, GPS2, GRB2, GSDME, GSE1, GTF2I, GTF3C2, GTF3C5, GTPBP1, GULP1, H2AC1, H2AC12, H2AC13, H2AC14, H2AC19, H2AC20, H2AC21, H2AC25, H2AC4, H2AC6, H2AC7, H2BC1, H2BC11, H2BC12, H2BC13,
H2BC14, H2BC15, H2BC17, H2BC18, H2BC21, H2BC26, H2BC3, H2BC5, H2BC7, H2BC9, H3C15, H3C2, H4C6, HAUS7, HBS1L, HDAC1, HDAC2, HDIP1, HDLBP, HELLS, HIC2, HIP1R, HIRA, HLTF, HMG20A,
HMG20B, HMGB1, HMGB2, HMGB3, HNRNPA2B1, HNRNPC, HNRNPF, HNRNPH1, HNRNPK, HNRNPM, HNRNPU, HPF1, HSP90AA1, HSP90AB1, HSP90B1, HSPA12A, HSPA5, HSPA6, HSPA8, HSPB1, HSPD1, HUWE1, IDH2, IKZF1, IKZF2,
ILF2, ING1, ING2, INO80E, INTS1, INTS3, INTS6, INTS8, IPO5, IPO7, IPO9, IQGAP1, ITPK1, JUN, KANSL1, KDM1A, KDM5A, KDM5B, KHDRBS1, KIF11, KIF21A, KIF2C, KIF4A, KNL1, KPNA1,
KPNA2, KPNA3, KPNA4, KPNA6, KPNB1, LAS1L, LENG9, LIMS1, LMNA, LMO7, LRRC1, LRRC40, LRWD1, MACF1, MAD1L1, MAGEE2, MAP2K4, MAP2K7, MAP7, MARK2, MATR3, MBD2, MBD3, MDC1, MDM2,
MDN1, MED12, MED12L, MED16, MED4, MELK, MIDEAS, MIER1, MIER2, MIER3, MPP2, MRE11, MSH2, MSH6, MTA1, MTA2, MTCL3, MTREX, MVP, MYBBP1A, MYH9, MYO15B, NACC1, NACC2, NARS1,
NAT10, NAV3, NBN, NCAPD2, NCAPH, NCOR1, NDC80, NELFB, NF1, NFATC2, NFIA, NFIC, NFKB2, NGEF, NIBAN2, NIPBL, NONO, NPM1, NR2F1, NR2F2, NR2F6, NRG1, NSF, NSUN5, NUDC,
NUDT21, NUF2, NUP107, NUP155, NUP93, ORC2, ORC3, OXSR1, PAK4, PARP1, PARP2, PARVA, PARVB, PCBP1, PCBP2, PCNA, PCNT, PDLIM7, PELO, PFDN2, PFDN5, PFDN6, PFKM, PFKP, PHF12,
PHF21A, PHGDH, PICALM, PKN2, PKNOX1, PLEC, PLK1, PLRG1, PNN, POLD1, POLE2, POLR1C, POLR3D, POLR3E, PPFIA1, PPM1D, PPP1CA, PPP2R1A, PPP6R3, PRCC, PRDM16, PRKDC, PRP4K, PRPF19, PRPF3,
PRPF6, PRPF8, PSMC1, PSMC2, PSMC3, PSMC4, PSMC5, PSMC6, PSMD1, PSMD11, PSMD12, PSMD13, PSMD2, PSMD3, PSTPIP2, PTBP1, PTBP2, PTBP3, PUM1, PWWP2A, RACGAP1, RAD18, RAD21, RAD50, RALY,
RAN, RANBP2, RANGAP1, RAVER1, RB1, RBBP4, RBBP5, RBBP7, RBM17, RBM39, RBM4, RBM45, RBM7, RBMX, RCOR1, RCOR2, RCOR3, RERE, RFC2, RFC3, RFC4, RFC5, RFX1, RFX5, RIF1,
RNF130, RNF17, RNF32-DT, ROCK2, RPL13, RPL22, RPL24, RPL31, RPLP0, RPS13, RPS6KA4, RPS6KB2, RREB1, RTCB, RUVBL1, RUVBL2, RXRB, S100A8, SAP130, SAP30, SAP30L, SART1, SCAF8, SCRIB, SCYL2,
SEC23A, SEC24C, SEH1L, SENP3, SEPTIN9, SETX, SF3A1, SF3A2, SF3A3, SF3B1, SF3B2, SF3B3, SFI1, SFPQ, SHC1, SHROOM3, SIN3A, SIN3B, SINHCAF, SMARCA5, SMARCAD1, SMARCB1, SMARCC1, SMARCC2, SMARCD1,
SMARCE1, SMC1A, SMC2, SMC3, SMC4, SMCHD1, SMN2, SNAPC4, SNRNP200, SNRNP40, SNRNP70, SNRPA, SNRPA1, SNRPD1, SNRPD3, SNRPE, SNW1, SNX12, SNX2, SOX2, SP1, SP3, SPEN, SPTAN1, SPTBN1,
SREK1, SRP54, SRP68, SRP72, SRRM1, SRRM2, SRSF1, SRSF4, SRSF7, SSUH2, STAB1, STAG2, STAT3, STK24, SUDS3, SUGT1, SUMO1, SUPT16H, SYMPK, TAF15, TAF1A, TAF1B, TAF1C, TAF1D, TAF5L,
TANC2, TARDBP, TBL1XR1, TBP, TCP1, TERF2, TERF2IP, TFAP4, TFCP2, TFCP2L1, THAP1, THRAP3, THYN1, TIAL1, TLN1, TLN2, TMOD3, TMPO, TNFAIP2, TNPO1, TNRC18, TOPBP1, TPR, TPX2, TRAP1,
TRERF1, TRIM21, TRIM28, TRIP13, TRMT1L, TRMT61A, TRRAP, TRUB1, TSG101, TTF2, TUBA1C, TUBA4A, TUBB, TUBB4B, TUBG1, TUBGCP2, TUBGCP3, TUBGCP4, TWF1, TXNDC5, U2AF1, U2AF2, U2SURP, UBA5, UBC,
UBE2M, UBE2N, UBE2S, UBL4A, UBN1, UBP1, UBTF, UCHL5, UHRF2, UMPS, UNC45A, UPF1, UPF2, USF2, USO1, USP10, USP24, USP39, VBP1, VIM, VPS33A, VPS33B, VPS36, VPS51, VRK1,
WDR18, WDR33, WDR5, WIZ, WRNIP1, XPO5, XRN2, YEATS2, YEATS4, YLPM1, YWHAE, ZBTB2, ZBTB7A, ZBTB7B, ZBTB7C, ZC3HC1, ZFPM2, ZHX3, ZMYM2, ZMYM3, ZMYND8, ZNF217, ZNF335, ZNF462, ZNF512B,
ZNF516, ZNF521, ZNF592, ZNF609, ZNF638, ZNF687, ZNF827, ZZZ3

Gene set: MTA3
metastasis associated 1 family, member 3.  (NCBI Entrez Gene Database, 57504)
Link: http://www.ncbi.nlm.nih.gov/gene/57504
